Organism: Homo sapiens
Source: Probes & Drugs

Targets (4):
- REP: biochemical pActivity 4.14
- SIRT6 (sirtuin 6): biochemical pActivity 4.46
- ADRB2 (adrenoceptor beta 2): biochemical pActivity 4.25
- ADRB1 (adrenoceptor beta 1): biochemical pActivity 4.89

Compound: PD243624
